Organism: Homo sapiens
Source: Enrichr library Rare Diseases GeneRIF ARCHS4 Predictions
Set type: genes associated with a disease
Resource: https://www.ncbi.nlm.nih.gov/gene/about-generif

Genes (200):
RUNDC3A, UNC13A, NRGN, DIRAS1, TMEM151B, KCNS1, KCNA2, STX1B, MAP1A, SEPTIN5, LONRF2, CA11, NPTXR, NDRG4, APLP1, PRKCZ, RASGRF1, SCN2A, FBXL16, PPFIA4, PNMA8B, PPFIA3, NAPB, RAB6B, CPLX2,
YWHAG, SNCB, JPH3, PHYHIP, ATP2B2, SPTBN4, PITPNM3, CABP1, LYNX1, GDI1, STXBP1, MTURN, ARNT2, SLC6A7, VSNL1, CAMKK2, GABRA1, KNDC1, OLFM1, NDRG2, RBFOX1, CBLN3, PHF24, PSD, SLC22A17,
CCK, AK5, RBFOX3, SLC25A23, NFASC, NCDN, ATP1B2, TMOD2, B3GAT1, GABRD, SULT4A1, TSPAN7, ZNF365, SLC6A17, MAPK8IP2, SLC17A7, LMTK3, CNTNAP1, SLC8A2, SCD5, SV2A, ADAM11, CAMK2B, DLG2, HPCA,
GRIN2C, KCNJ9, THRA, PSD3, FAM131B, DNAJC6, CADM3, PLEKHB1, GRIN2A, BSN, SNPH, CPNE6, AGAP2, NRXN2, CADM2, FAIM2, FAM163B, CASKIN1, CLSTN3, DNM1, GABBR2, SYT11, TPPP, DOCK3, KCNH3,
SEPTIN3, SYT1, KCNJ4, ANK2, ARHGEF25, UNC5A, SCAMP5, CEND1, SYN2, PACSIN1, GAS7, GALNT17, CAMK2A, PREPL, NCS1, HPCAL4, SLC1A2, ABCA2, MAPT, PRKCG, CLIP3, TUBB4A, SYNGR1, ADGRB2, KCNA1,
ATP2B3, MCF2L, VAMP2, HAPLN4, IDS, RIMS3, SLC6A1, IQSEC3, KIF5A, NGEF, CALM1, GABRG2, PDZD4, EPB41L1, SNAP25, CPLX1, SRCIN1, ASPNAT, PPP2R2C, RAPGEF4, HCN2, RAP1GAP, PIANP, KIF1A, SCN2B,
SPTAN1, CHD5, SYN1, CHN1, ATP1A3, KCNC1, GABBR1, SYP, ADAM22, CHRM1, SYNPR, DNM3, PKD1, GRIN1, APBB1, ENO2, PRRT2, PEX5L, ADCY1, PCDHGC5, GPRC5B, MAPRE3, KCNC3, MAPK8IP1, LGI3,
DLG4, TMEM59L, SLC12A5, KCNT1, SCN8A, TEF, KCNQ2, CAMK2N1, SV2B, KIAA0513, DIRAS2, RP5-1187M17.10, SNAP91, DLGAP1, YWHAH, CALM3, BRSK1, NPTX1, SEPTIN4, RPH3A, KIF3C, GNAO1, PRKAR1B, RAB3A, PAQR6

Gene list: Episodic ataxia
